CCDC172 (Homo sapiens): relations recorded in curated interaction databases

CCDC172 interacts with B2M (IntAct) [PMID 20064372]; BBS4 (IntAct/BioGRID) [PMID 28514442, 33961781]; C2CD6 (IntAct/BioGRID) [PMID 32296183]; CCDC122 (IntAct/BioGRID) [PMID 28514442, 33961781]; DCTN2 (IntAct/BioGRID) [PMID 25416956, 31515488]; EPS15 (IntAct/BioGRID) [PMID 28514442, 33961781]; FAM13C (IntAct/BioGRID) [PMID 25416956, 31515488]; FAM161B (IntAct/BioGRID) [PMID 32296183]; H2BC9 (IntAct/BioGRID) [PMID 30021884]; HDDC3 (IntAct/BioGRID) [PMID 25416956, 31515488]; ISCU (IntAct/BioGRID) [PMID 25416956]; KDM1A (IntAct/BioGRID) [PMID 23455924]; MIPOL1 (IntAct/BioGRID) [PMID 28514442, 33961781]; MRPL11 (IntAct/BioGRID) [PMID 32296183]; MSGN1 (IntAct/BioGRID) [PMID 32296183]; NEFL (IntAct/BioGRID) [PMID 26871637]; NINL (IntAct/BioGRID) [PMID 28514442, 33961781]; PCDHB12 (IntAct/BioGRID) [PMID 32296183]; PCM1 (IntAct/BioGRID) [PMID 27107012, 28514442, 33961781]; PLEKHF2 (IntAct/BioGRID) [PMID 21516116]; PRKAA2 (IntAct/BioGRID) [PMID 32296183]; PSTPIP1 (BioGRID) [PMID 26871637]; RET (BioGRID) [PMID 27107012, 28514442, 33961781]; SH2D4A (IntAct/BioGRID) [PMID 25416956]; SMARCE1 (IntAct/BioGRID) [PMID 25416956, 31515488].
CCDC172 interacts with TCHP (IntAct/BioGRID) [PMID 25416956, 31515488, 32296183]; TEAD4 (IntAct/BioGRID) [PMID 25416956, 26871637]; TXNDC9 (IntAct/BioGRID) [PMID 25416956]; VPS9D1 (IntAct/BioGRID) [PMID 32296183].